Relations of Homo sapiens DHFR2 in curated interaction databases, through Pathway Commons

DHFR2 interacts with ADAM18 (BioGRID) [PMID 33961781]; ADAM21 (IntAct/BioGRID) [PMID 28514442, 33961781]; ADAM33 (IntAct/BioGRID) [PMID 28514442, 33961781]; ADAM9 (BioGRID) [PMID 33961781]; ADCY9 (BioGRID) [PMID 34079125]; ADGRV1 (BioGRID) [PMID 33961781]; AFG3L2 (BioGRID) [PMID 34079125]; ALDH3A2 (BioGRID) [PMID 34079125]; ALMS1 (BioGRID) [PMID 34079125]; ANKLE2 (BioGRID) [PMID 34079125]; ARHGEF10 (BioGRID) [PMID 34079125]; ASIC1 (BioGRID) [PMID 34079125]; ATP1A1 (BioGRID) [PMID 34079125]; ATP2B1 (BioGRID) [PMID 34079125]; ATP5F1B (BioGRID) [PMID 34079125]; ATP6AP2 (BioGRID) [PMID 34079125]; AUP1 (BioGRID) [PMID 34079125]; BCAP31 (BioGRID) [PMID 34079125]; BIRC6 (BioGRID) [PMID 34079125]; BRI3BP (BioGRID) [PMID 34079125]; BRINP3 (IntAct/BioGRID) [PMID 28514442, 33961781]; BTD (BioGRID) [PMID 33961781]; BTF3 (BioGRID) [PMID 34079125]; CACNA2D2 (BioGRID) [PMID 33961781]; CACYBP (BioGRID) [PMID 34079125].
DHFR2 interacts with CAD (BioGRID) [PMID 34079125]; CAMLG (BioGRID) [PMID 34079125]; CANX (BioGRID) [PMID 34079125]; CBLN4 (IntAct/BioGRID) [PMID 28514442, 33961781]; CCDC47 (BioGRID) [PMID 34079125]; CCL3 (BioGRID) [PMID 33961781]; CCT2 (BioGRID) [PMID 34079125]; CD109 (BioGRID) [PMID 33961781]; CD160 (BioGRID) [PMID 33961781]; CD1B (IntAct/BioGRID) [PMID 26186194, 28514442, 33961781]; CDC37 (BioGRID) [PMID 34079125]; CDK5RAP2 (BioGRID) [PMID 34079125]; CDKAL1 (BioGRID) [PMID 34079125]; CEACAM8 (BioGRID) [PMID 33961781]; CENPE (BioGRID) [PMID 34079125]; CEP131 (BioGRID) [PMID 34079125]; CEP192 (BioGRID) [PMID 34079125]; CERCAM (BioGRID) [PMID 33961781]; CIP2A (BioGRID) [PMID 34079125]; CISD2 (BioGRID) [PMID 34079125]; CKAP4 (BioGRID) [PMID 34079125]; CLCC1 (BioGRID) [PMID 34079125]; CLEC12B (BioGRID) [PMID 33961781]; CLPTM1L (BioGRID) [PMID 34079125]; CPE (BioGRID) [PMID 33961781].
DHFR2 interacts with CRYBG3 (BioGRID) [PMID 34079125]; CSTL1 (BioGRID) [PMID 33961781]; CSTPP1 (BioGRID) [PMID 34079125]; CYB5A (BioGRID) [PMID 34079125]; CYB5B (BioGRID) [PMID 34079125]; DDRGK1 (BioGRID) [PMID 34079125]; DGKH (BioGRID) [PMID 34079125]; DHFR (BioGRID) [PMID 33961781]; DLG5 (BioGRID) [PMID 34079125]; DNAJC1 (BioGRID) [PMID 34079125]; DNAJC16 (BioGRID) [PMID 34079125]; DNAJC7 (BioGRID) [PMID 34079125]; DOLPP1 (BioGRID) [PMID 34079125]; DRG1 (BioGRID) [PMID 34079125]; DUSP19 (BioGRID) [PMID 27432908]; ECPAS (BioGRID) [PMID 34079125]; EDEM2 (BioGRID) [PMID 33961781]; EFNA2 (BioGRID) [PMID 33961781]; EGFR (BioGRID) [PMID 33961781]; EIF2S3 (BioGRID) [PMID 34079125]; EIF3CL (BioGRID) [PMID 34079125]; EMD (BioGRID) [PMID 34079125]; ENO1 (BioGRID) [PMID 34079125]; ERFE (BioGRID) [PMID 33961781]; ESYT1 (BioGRID) [PMID 34079125].
DHFR2 interacts with ETFA (BioGRID) [PMID 34079125]; FCER1A (BioGRID) [PMID 33961781]; FGFR1 (BioGRID) [PMID 33961781]; FKBP4 (BioGRID) [PMID 34079125]; FKBP8 (BioGRID) [PMID 34079125]; FLG2 (BioGRID) [PMID 34079125]; FLII (BioGRID) [PMID 34079125]; FNDC3A (BioGRID) [PMID 34079125]; GAA (IntAct/BioGRID) [PMID 28514442, 33961781]; GALNS (BioGRID) [PMID 33961781]; GLB1L (BioGRID) [PMID 33961781]; GLUD2 (BioGRID) [PMID 34079125]; GML (IntAct/BioGRID) [PMID 28514442, 33961781]; H2AC4 (BioGRID) [PMID 34079125]; H2AC8 (BioGRID) [PMID 34079125]; H2BC5 (BioGRID) [PMID 34079125]; H3C1 (BioGRID) [PMID 34079125]; H3C10 (BioGRID) [PMID 34079125]; H3C11 (BioGRID) [PMID 34079125]; H3C12 (BioGRID) [PMID 34079125]; H3C2 (BioGRID) [PMID 34079125]; H3C3 (BioGRID) [PMID 34079125]; H3C4 (BioGRID) [PMID 34079125]; H3C6 (BioGRID) [PMID 34079125]; H3C7 (BioGRID) [PMID 34079125].
DHFR2 interacts with H3C8 (BioGRID) [PMID 34079125]; H4C1 (BioGRID) [PMID 34079125]; H4C11 (BioGRID) [PMID 34079125]; H4C12 (BioGRID) [PMID 34079125]; H4C13 (BioGRID) [PMID 34079125]; H4C14 (BioGRID) [PMID 34079125]; H4C15 (BioGRID) [PMID 34079125]; H4C16 (BioGRID) [PMID 34079125]; H4C2 (BioGRID) [PMID 34079125]; H4C3 (BioGRID) [PMID 34079125]; H4C4 (BioGRID) [PMID 34079125]; H4C5 (BioGRID) [PMID 34079125]; H4C6 (BioGRID) [PMID 34079125]; H4C8 (BioGRID) [PMID 34079125]; H4C9 (BioGRID) [PMID 34079125]; HERC1 (BioGRID) [PMID 34079125]; HFE (BioGRID) [PMID 33961781]; HLA-C (BioGRID) [PMID 34079125]; HMOX2 (BioGRID) [PMID 34079125]; HSD17B4 (BioGRID) [PMID 34079125]; HSP90B1 (BioGRID) [PMID 34079125]; HSPA1A (BioGRID) [PMID 34079125]; HSPA1B (BioGRID) [PMID 34079125]; HSPA1L (BioGRID) [PMID 34079125]; HSPA4 (BioGRID) [PMID 34079125].
DHFR2 interacts with HSPA5 (BioGRID) [PMID 33961781]; HSPA7 (BioGRID) [PMID 34079125]; HSPA8 (BioGRID) [PMID 34079125]; HTR3A (IntAct/BioGRID) [PMID 28514442, 33961781]; HTR3B (BioGRID) [PMID 33961781]; HUWE1 (BioGRID) [PMID 34079125]; HYOU1 (BioGRID) [PMID 34079125]; IDS (IntAct/BioGRID) [PMID 26186194, 28514442, 33961781]; IGF1R (BioGRID) [PMID 33961781]; IGSF3 (BioGRID) [PMID 33961781]; INSR (BioGRID) [PMID 33961781]; IRS4 (BioGRID) [PMID 34079125]; ITPR2 (BioGRID) [PMID 34079125]; ITPR3 (BioGRID) [PMID 34079125]; JPH1 (BioGRID) [PMID 34079125]; KIF16B (BioGRID) [PMID 34079125]; KIF2C (BioGRID) [PMID 34079125]; KIFBP (BioGRID) [PMID 34079125]; KRT77 (BioGRID) [PMID 34079125]; KTN1 (BioGRID) [PMID 34079125]; LARS1 (BioGRID) [PMID 34079125]; LBR (BioGRID) [PMID 34079125]; LDHA (BioGRID) [PMID 34079125]; LIPH (IntAct/BioGRID) [PMID 26186194, 28514442, 33961781]; LLCFC1 (BioGRID) [PMID 33961781].
DHFR2 interacts with LMAN1 (BioGRID) [PMID 34079125]; LNPEP (BioGRID) [PMID 33961781, 34079125]; LNPK (BioGRID) [PMID 34079125]; LRRC49 (BioGRID) [PMID 34079125]; LRRC59 (BioGRID) [PMID 34079125]; MACO1 (BioGRID) [PMID 34079125]; MAGED1 (BioGRID) [PMID 34079125]; MAGT1 (BioGRID) [PMID 34079125]; MANBA (BioGRID) [PMID 33961781]; MLX (BioGRID) [PMID 34079125]; MMGT1 (BioGRID) [PMID 34079125]; MPPE1 (IntAct/BioGRID) [PMID 28514442, 33961781]; MR1 (BioGRID) [PMID 33961781]; MTDH (BioGRID) [PMID 34079125]; MTR (BioGRID) [PMID 34079125]; N4BP2 (BioGRID) [PMID 34079125]; NBAS (BioGRID) [PMID 34079125]; NBR1 (BioGRID) [PMID 34079125]; NDC1 (BioGRID) [PMID 34079125]; NELFCD (BioGRID) [PMID 34079125]; NLGN2 (BioGRID) [PMID 33961781]; NPC1 (BioGRID) [PMID 34079125]; NSFL1C (BioGRID) [PMID 34079125]; NUDCD3 (BioGRID) [PMID 34079125]; NUP188 (BioGRID) [PMID 34079125].
DHFR2 interacts with OAT (BioGRID) [PMID 34079125]; OFD1 (BioGRID) [PMID 34079125]; OLFM4 (IntAct/BioGRID) [PMID 26186194, 28514442, 33961781]; OSBPL8 (BioGRID) [PMID 34079125]; P4HB (BioGRID) [PMID 34079125]; PANK4 (BioGRID) [PMID 34079125]; PASK (BioGRID) [PMID 34079125]; PCDH20 (IntAct/BioGRID) [PMID 28514442, 33961781]; PCDHA12 (IntAct/BioGRID) [PMID 28514442, 33961781]; PCDHGA9 (BioGRID) [PMID 33961781]; PCNT (BioGRID) [PMID 34079125]; PDE3B (BioGRID) [PMID 34079125]; PDGFRA (BioGRID) [PMID 33961781]; PDIA3 (BioGRID) [PMID 34079125]; PDIA4 (BioGRID) [PMID 34079125]; PDZD8 (BioGRID) [PMID 34079125]; PEX19 (BioGRID) [PMID 34079125]; PFAS (BioGRID) [PMID 34079125]; PFDN2 (BioGRID) [PMID 34079125]; PFDN5 (BioGRID) [PMID 34079125]; PFKM (BioGRID) [PMID 34079125]; PGRMC1 (BioGRID) [PMID 34079125]; PGRMC2 (BioGRID) [PMID 34079125]; PIGU (BioGRID) [PMID 34079125]; PIK3C2A (BioGRID) [PMID 34079125].
DHFR2 interacts with PKM (BioGRID) [PMID 34079125]; PLAUR (IntAct/BioGRID) [PMID 26186194, 28514442, 33961781]; PLTP (IntAct/BioGRID) [PMID 26186194, 28514442, 33961781]; PLXNB2 (BioGRID) [PMID 34079125]; POC1A (BioGRID) [PMID 33961781]; POGLUT1 (BioGRID) [PMID 33961781]; POLR2B (BioGRID) [PMID 34079125]; POR (BioGRID) [PMID 34079125]; POTEE (BioGRID) [PMID 34079125]; PREB (BioGRID) [PMID 34079125]; PRPS1L1 (BioGRID) [PMID 33961781]; PSMC1 (BioGRID) [PMID 34079125]; PSMC4 (BioGRID) [PMID 34079125]; PSMC5 (BioGRID) [PMID 34079125]; PSMD1 (BioGRID) [PMID 34079125]; PSMD4 (BioGRID) [PMID 34079125]; PSMD6 (BioGRID) [PMID 34079125]; PTCH1 (IntAct/BioGRID) [PMID 26186194, 28514442, 33961781]; PTDSS1 (BioGRID) [PMID 34079125]; PTPN1 (BioGRID) [PMID 34079125]; PTPRU (BioGRID) [PMID 33961781]; RAB7A (BioGRID) [PMID 34079125]; RBBP4 (BioGRID) [PMID 34079125]; RHBDD2 (BioGRID) [PMID 34079125]; RPL11 (BioGRID) [PMID 34079125].
DHFR2 interacts with RPL15 (BioGRID) [PMID 34079125]; RPL18A (BioGRID) [PMID 34079125]; RPL22 (BioGRID) [PMID 34079125]; RPL28 (BioGRID) [PMID 34079125]; RPL3 (BioGRID) [PMID 34079125]; RPL4 (BioGRID) [PMID 34079125]; RPL6 (BioGRID) [PMID 34079125]; RPN1 (BioGRID) [PMID 34079125]; RPS15A (BioGRID) [PMID 34079125]; RRBP1 (BioGRID) [PMID 34079125]; RTCB (BioGRID) [PMID 34079125]; SACS (BioGRID) [PMID 34079125]; SCARB1 (BioGRID) [PMID 34079125]; SCGB2A2 (BioGRID) [PMID 33961781]; SEC22B (BioGRID) [PMID 34079125]; SEC61B (BioGRID) [PMID 34079125]; SEC63 (BioGRID) [PMID 34079125]; SERPINA6 (IntAct/BioGRID) [PMID 26186194, 28514442, 33961781]; SERPINA7 (IntAct/BioGRID) [PMID 26186194, 28514442, 33961781]; SERPINH1 (BioGRID) [PMID 34079125]; SF3B3 (BioGRID) [PMID 34079125]; SLC12A2 (BioGRID) [PMID 34079125]; SLC1A3 (BioGRID) [PMID 33961781]; SLC25A13 (BioGRID) [PMID 34079125]; SLC33A1 (BioGRID) [PMID 34079125].
DHFR2 interacts with SLC39A10 (BioGRID) [PMID 34079125]; SLC39A6 (BioGRID) [PMID 34079125]; SLC6A8 (BioGRID) [PMID 34079125]; SMN1 (BioGRID) [PMID 34079125]; SMN2 (BioGRID) [PMID 34079125]; SMPD4 (BioGRID) [PMID 34079125]; SOAT1 (BioGRID) [PMID 34079125]; SPCS2 (BioGRID) [PMID 34079125]; SRPRA (BioGRID) [PMID 34079125]; ST13 (BioGRID) [PMID 34079125]; ST3GAL4 (IntAct/BioGRID) [PMID 26186194, 28514442, 33961781]; STAU1 (BioGRID) [PMID 36232890]; STBD1 (BioGRID) [PMID 34079125]; STIM1 (BioGRID) [PMID 34079125]; STIP1 (BioGRID) [PMID 34079125]; STK39 (BioGRID) [PMID 33961781]; STT3B (BioGRID) [PMID 34079125]; STUB1 (BioGRID) [PMID 34079125]; TACC1 (BioGRID) [PMID 34079125]; TAS1R2 (BioGRID) [PMID 33961781]; TBC1D4 (BioGRID) [PMID 34079125]; TCP1 (BioGRID) [PMID 34079125]; TCTN2 (IntAct/BioGRID) [PMID 28514442, 33961781]; TEX264 (BioGRID) [PMID 34079125]; TFCP2 (BioGRID) [PMID 34079125].
DHFR2 interacts with TINF2 (IntAct/BioGRID) [PMID 21044950]; TMEM106A (BioGRID) [PMID 33961781]; TMEM199 (BioGRID) [PMID 34079125]; TMEM25 (IntAct/BioGRID) [PMID 26186194, 28514442, 33961781]; TMEM30A (BioGRID) [PMID 33961781]; TMEM38B (BioGRID) [PMID 34079125]; TMPRSS11B (IntAct/BioGRID) [PMID 28514442, 33961781]; TMX1 (BioGRID) [PMID 34079125]; TOMM22 (BioGRID) [PMID 34079125]; TOR1AIP1 (BioGRID) [PMID 34079125]; TPGS1 (BioGRID) [PMID 34079125]; TRAV20 (BioGRID) [PMID 33961781]; TRIM13 (BioGRID) [PMID 34079125]; TRPM7 (BioGRID) [PMID 34079125]; TTC1 (BioGRID) [PMID 34079125]; TTC27 (BioGRID) [PMID 33961781]; TUBA1A (BioGRID) [PMID 33961781]; TUBA1B (BioGRID) [PMID 33961781]; TUBB8 (BioGRID) [PMID 33961781]; TXNDC16 (BioGRID) [PMID 33961781]; TXNL1 (BioGRID) [PMID 34079125]; UBB (BioGRID) [PMID 34079125]; UBE2J1 (BioGRID) [PMID 34079125]; UBXN4 (BioGRID) [PMID 34079125]; UBXN8 (BioGRID) [PMID 34079125].
DHFR2 interacts with UGGT2 (BioGRID) [PMID 33961781]; UGT1A5 (BioGRID) [PMID 33961781]; VAPB (BioGRID) [PMID 34079125]; VBP1 (BioGRID) [PMID 34079125]; VCP (BioGRID) [PMID 34079125]; VEZT (BioGRID) [PMID 34079125]; VNN1 (BioGRID) [PMID 33961781]; VRK2 (BioGRID) [PMID 34079125]; WDR6 (BioGRID) [PMID 34079125]; WLS (BioGRID) [PMID 34079125]; WWOX (BioGRID) [PMID 34079125]; YARS1 (BioGRID) [PMID 34079125]; YKT6 (BioGRID) [PMID 34079125]; ZNG1A (BioGRID) [PMID 33961781].